Disease: Ehlers-Danlos syndrome arthrochalasia type 2
Species: Xenopus laevis
Database: Alliance of Genome Resources disease annotations
Description: An Ehlers-Danlos syndrome that has material basis in heterozygous mutation in the COL1A2 gene on chromosome 7q21.
Identifier: DOID:0080728
Synonyms: EDS7B; EDSARTH2; EDS VIIB; Ehlers-Danlos syndrome type VIIB, autosomal dominant
Parent terms: is a autosomal dominant disease; is a Ehlers-Danlos Syndrome Type 7
Evidence codes: IEA electronic annotation

Associated genes (2):
- col1a2.L (collagen type I alpha 2 L homeolog): implicated via orthology, IEA based on COL1A2 (Hsa)
- col1a2.S (collagen type I alpha 2 S homeolog): implicated via orthology, IEA based on COL1A2 (Hsa)
